Disease: brachyolmia
Species: Saccharomyces cerevisiae S288C
Database: Alliance of Genome Resources disease annotations
Description: An osteochondrodysplasia characterized by generalized platyspondyly without significant long bone abnormalities and short stature.
Identifier: DOID:0050690
Synonyms: brachyrachia
Parent terms: is a osteochondrodysplasia
Evidence codes: IEA electronic annotation

Associated genes (1):
- YVC1 (Yvc1p): implicated via orthology, IEA based on TRPV4 (Hsa)
